cilium morphogenesis
Homo sapiens, Harmonizome dataset GO Biological Process Annotations 2015

A process that is carried out at the cellular level and in which the structure of a cilium is organized. (Gene Ontology, GO_0060271)

Link: http://amigo.geneontology.org/amigo/term/GO:0060271
Set type: biological process

Genes (51):
- PLA2G3 (phospholipase A2 group III)
- DNAAF1 (dynein axonemal assembly factor 1)
- NOTCH1 (notch receptor 1)
- IQUB (IQ motif and ubiquitin domain containing)
- GALNT11 (polypeptide N-acetylgalactosaminyltransferase 11)
- AHI1 (Abelson helper integration site 1)
- PARVA (parvin alpha)
- UNC119B (unc-119 lipid binding chaperone B)
- IFT52 (intraflagellar transport 52)
- IFT88 (intraflagellar transport 88)
- CC2D2A (coiled-coil and C2 domain containing 2A)
- AVIL (advillin)
- ULK4 (unc-51 like kinase 4)
- CFAP410 (cilia and flagella associated protein 410)
- GFY (golgi associated olfactory signaling regulator)
- ACTR3 (actin related protein 3)
- SEPTIN7 (septin 7)
- BBS2 (Bardet-Biedl syndrome 2)
- PTPN23 (protein tyrosine phosphatase non-receptor type 23)
- ARL3 (ARF like GTPase 3)
- OFD1 (OFD1 centriole and centriolar satellite protein)
- MKKS (MKKS centrosomal shuttling protein)
- WWTR1 (WW domain containing transcription regulator 1)
- WDPCP (WD repeat containing planar cell polarity effector)
- IFT122 (intraflagellar transport 122)
- BBS4 (Bardet-Biedl syndrome 4)
- MACIR (macrophage immunometabolism regulator)
- TMEM67 (transmembrane protein 67)
- GSN (gelsolin)
- RO60 (Ro60, Y RNA binding protein)
- IFT43 (intraflagellar transport 43)
- CEP290 (centrosomal protein 290)
- MKS1 (MKS transition zone complex subunit 1)
- CFAP20 (cilia and flagella associated protein 20)
- TMEM216 (transmembrane protein 216)
- NPHP3 (nephrocystin 3)
- TCTN2 (tectonic family member 2)
- KIAA0586 (KIAA0586)
- NOTO (notochord homeobox)
- TCTN3 (tectonic family member 3)
- FOXJ1 (forkhead box J1)
- KIF3A (kinesin family member 3A)
- CFAP221 (cilia and flagella associated protein 221)
- TEKT3 (tektin 3)
- BBS7 (Bardet-Biedl syndrome 7)
- STIL (STIL centriolar assembly protein)
- TBC1D32 (TBC1 domain family member 32)
- B9D1 (B9 domain containing 1)
- ASAP1 (ArfGAP with SH3 domain, ankyrin repeat and PH domain 1)
- TCTN1 (tectonic family member 1)
- TTC21B (tetratricopeptide repeat domain 21B)
